Organism: Rattus norvegicus
Source: miEAA, miRBase Pubmed precursor

microRNAs (3):
rno-mir-196b-1 rno-mir-196b-2 rno-mir-196a

microRNA set: 15105502
